Organism: Homo sapiens
Source: Harmonizome dataset TargetScan Predicted Conserved microRNA Targets
Set type: microRNA
Association: target gene-microRNA associations predicted using conserved miRNA seed sequences
Measurement: association by computational motif search

Genes (158):
ZNF292, PGAM1, WDR44, CNOT6L, IGF1, RBAK, PGAM4, SLC24A1, AK2, ODF2, PATZ1, NEK9, ZBTB38, ZBTB26, MFAP3L, ANKRD13A, GAN, RNASE11, NFATC2IP, GUCY1B1, ZBTB7B, TSPOAP1, TAF1, ADGRL4, KIF3B,
RNF5, ACER3, ZZEF1, GANAB, CPLANE1, SANBR, PRUNE2, ARRB2, U2AF2, SOX3, HIVEP2, TET3, PIWIL1, TIMELESS, MAPKAPK2, ZDHHC21, H3-3B, SHISAL1, RAB5B, OGT, TNPO2, TEAD2, NTRK3, ZNFX1, LUC7L,
DIXDC1, PHC3, NAALADL2, ABCB9, COL26A1, GET4, TSPYL4, TACC2, VEZF1, CPEB3, PODN, MED1, WDR82, CREBL2, ZNF740, POU2F2, INO80, FHL1, GRIP2, SATB1, GDNF, HOMER1, UQCC1, RB1CC1, USP24,
LAMA4, HNRNPA2B1, HNRNPH2, EPHA10, HIPK2, RPL36A-HNRNPH2, SMARCD1, KPNB1, BBOF1, UBXN4, TEX261, PPM1E, PDGFB, RNF4, NMUR1, MFN1, ITPR2, XPO1, CAMK2N2, MXD4, BAG1, SPIN1, NEURL1B, APPBP2, TSTD3P,
RNF24, SLC6A8, TMEM178B, SPRYD4, KITLG, RAB6A, SON, KSR1, SMAD4, APBA2, DLC1, RIOK3, RCHY1, DCAF12, TEAD1, NOVA1, VPS4A, PLAG1, SHC3, PRKAR1A, FOSL2, MLLT6, AFF1, PRRC2B, NPLOC4,
HYCC2, FAT2, NAGA, SHC2, DDIT4, KPNA4, CAMK2G, KLHL24, CUX1, BMP8B, AHR, DDX6, BAHD1, HNRNPUL2, SLC1A3, CANX, PDP2, RXRA, NKIRAS2, SRSF1, SRF, FAM117B, B4GALT5, TPD52, FRS2,
CASK, PRTG, ERBB4, IYD, PLEKHM3, ANKFY1, HIC2, RAB3B

Set: hsa-miR-483-3p
Link: http://www.targetscan.org/cgi-bin/targetscan/vert_70/targetscan.cgi?mirg=hsa-miR-483-3p
